Organism: Homo sapiens
Source: ChEA3 tissue library, heart
Content: genes co-expressed with the factor in samples of this tissue

Co-expressed genes (300):
TUBAP2, CEP126, PRSS27, GNL3LP1, MTND5P29, CXorf38, ZNF417, SPACA6, UTP23, MNDA, C17orf75, STEEP1, WDR83, EXD3, TGS1, ABCB10, RHBDD1, MTND5P11, RRP1, EPOR, IFT81, WDR54, LRRC37A3, RAC3, ZNF891,
NAMPTP1, ZNF282, MEMO1, ADNP2, RAB11FIP4, COL9A1, NRF1, PLEKHM3, UBXN11, HACD2, TUBG1, PCLAF, FERMT3, PTPN11, PLEKHG3, EIF4G3, NBPF9, WDR7, ZNF160, ASPA, PSMC2, FZR1, KCNJ5, RNF14, PLEK,
SNAP23, SELENBP1, TMT1A, PCSK6, PSMD11, HBG1, SH3BP5, JAM2, PTPRC, ELAVL1, KIFAP3, KIF2A, BNIP2, PBRM1, SRSF8, IRS2, RBM39, P2RY1, ZKSCAN1, PPM1G, PCNP, SAFB, GADD45A, KCTD20, CHD1,
LRIG2, SMAD4, DSE, MAP3K7CL, BIRC5, CKAP2, LETMD1, RALGAPB, SLC35E1, NXN, PRKAA1, DOCK8, DAPK1, ACOT11, ISCU, DMTN, ZC3HAV1, NPM1P25, PPBP, KARS1, DHFR, PAQR5, MYBBP1A, JCAD, LRBA,
SLC25A37, KIFC3, CMPK1, RC3H2, GSE1, MTCO3P12, UBAP2L, ZEB2, GFI1B, LITAF, PPP1R9B, PSMB1, EDF1, L2HGDH, FBXL5, AFG3L2, MYLK, WLS, MGA, DNMT1, PIK3C2A, USP47, NPEPPS, ATP6V0E1, CRTAP,
TGFB1, TLN1, AAK1, RNF213, CTNNAL1, RBM5, ILF3, FRK, ZC3H11A, PAPOLA, ABL2, PTEN, H2BC18, C3orf62, KLLN, TXLNA, AFG2A, B4GALT1, MAPK9, NHERF1, ZNF75A, LASP1, GLRX5, BLTP3A, RPL19,
SCAND3, IGF2R, ADCY9, CCAR1, MMRN1, MTPN, CLU, ANXA11, RABGGTB, SEPTIN2, ABCC3, F13A1, NRGN, SNHG32, RPL24, MTRNR2L6, HES7, RP11-146D12.6, RP11-327I22.3, ATP5MC3, RP11-107K17.2, RP11-459O16.7, AC024060.1, RP11-893G17.4, CCNL1,
RP11-205A8.3, VN1R104P, USP9YP13, RP11-95P9.1, OR4C10P, CRCT1, RP11-760D2.12, RP11-470B22.1, OR5AK1P, RP11-59H1.1, OR4C9P, KRASP1, RP11-51L5.3, RP11-106J23.1, UGT2B25P, RP11-640N20.5, OR52U1P, BRWD1P2, BEND7P1, RP11-271K11.6, LSP1P2, RP11-69A21.2, RETNLB, CH17-53B9.4, OR5BJ1P,
OR7K1P, RP1-134O19.3, RP11-351O2.2, NME1P1, PRYP6, RPL23AP36, RP1-72E17.2, RP13-461N9.2, RP11-735A19.2, MT1P3, OR7E10P, OR10R2, OR7H2P, RP11-388E23.3, DDX3P2, OR10J7P, KLK9, RP11-40C6.2, POM121L4P, ATP5MGP6, RP11-472G23.3, OR10G2, MRPL35P1, USP17L23, FCF1P4,
AC007327.6, RAC1P9, RP11-296I10.5, OFD1P5Y, OR1D5, RP11-172C16.5, IGHJ2, RP4-717I23.2, OR3A5P, NDUFB4P2, RP11-351O1.3, RP1-66H9.1, LCE2C, OR56A7P, RP11-639F1.3, RP11-748L13.7, RPS3P1, XKRYP6, COX6B1P3, RP11-273P3.1, MTND1P3, TAS2R41, RPL39P26, RP11-403D15.1, AC083855.5,
H3P38, OR4A46P, AC016909.2, RP11-502M1.1, RP11-1394O16.1, SEPTIN2P1, RP11-973N13.5, RP11-578C11.2, RP11-569A2.2, DYNC1H1, AC104389.31, RP11-12A20.8, AC073135.4, OR5H7P, OR52P2P, CCNB1IP1P1, ST13P14, KRTAP10-11, KRTAP10-9, AC005730.2, RP1-107N3.2, ATG3P1, OR56A3, RP11-459D20.1, OR1D3P,
AC008694.3, CALML5, HMGN1P28, EIF4A1P11, CYP4F23P, VN1R34P, AC084290.2, MRGPRX4, RP11-576N17.2, RP11-215A19.2, RHOT1P3, RPL21P65, CTB-179I1.2, SETP15, AC087499.9, AC128677.3, DDX11L8, RP5-892G5.2, CTD-2302A16.2, RP11-129G17.2, CWH43, CTD-2542C24.9, HMGN2P24, MTND6P32, HSD3BP2

Transcription factor: ZNF567 (zinc finger protein 567)
